# regulation of double-strand break repair via homologous recombination

Organism: Drosophila melanogaster
Source: Gene Ontology annotations
Aspect: biological process
Evidence codes: IBA biological aspect of ancestor; IEA electronic annotation; IMP mutant phenotype; ISS sequence or structural similarity

Any process that modulates the frequency, rate or extent of the error-free repair of a double-strand break in DNA in which the broken DNA molecule is repaired using homologous sequences.

Genes annotated directly (3):
- Rev1 (DNA polymerase Rev1): involved in, IMP PMID:22532806
- spn-A (spindle A): involved in, IMP PMID:24368780
- Rtel1 (Regulator of telomere elongation helicase 1): involved in, ISS; IBA; IEA

Further genes annotated to more specific terms (2):
- puf (puffyeye)
- Skp2 (S-phase kinase-associated protein 2)

Identifier: GO:0010569
Parent terms: is a regulation of DNA recombination; is a regulation of double-strand break repair
Regulates: regulates double-strand break repair via homologous recombination
Child terms with annotated genes: positive regulation of double-strand break repair via homologous recombination (2)
